ZNF528 (zinc finger protein 528)
Homo sapiens, ChEA3 tissue library, innate immunity

Content: genes co-expressed with the factor in samples of this tissue

Co-expressed genes (299):
SLC12A6, ZNF808, GFOD1, DUXAP9, POLR2J3, INTS6, OR7E94P, ZNF37A, RPL32P3, N4BP2L2, SPDYE16, ATP9B, CARD8, PIK3C3, ABCB9, TAOK3, ZNF841, AL109923.1, ZDHHC3, RNF125, PDE3B, HHLA2, ZNF224, LRRC28, ZNF141,
DOCK5, GTF2IP12, MPV17L, TRAPPC8, RNPC3, REST, TRIM66, MTATP6P1, ST6GALNAC6, SLC33A1, ZNF585B, RP11-252A24.2, RFLNB, SLC9A7, ZNF619, MBP, SPDYE15, LDLRAP1, PPIP5K1, PMS2P3, NCOA3, MT-CYB, CASS4, SLC60A2, STAC2,
CCDC125, CEP295, EP400P1, TRIM35, EGR2, DOP1B, ZNF839, RREB1, ZNF225, BRPF1, RP11-274B21.1, TIE1, ZNF169, RAC2, ZNF493, MFSD6, ZNF621, TMEM43, SEPSECS, NDUFAF7, SP1, RP11-1070B7.3, SLC1A4, POLR1HASP, MYH14,
CRABP2, LRRFIP1, KRT78, ROCK1, DTWD1, MZF1, UBE4A, CICP14, SLC30A3, SHC4, SLC35D4, GALNT12, ZNF736, BMS1P1, SEPTIN14, MTRNR2L12, CTD-2245F17.3, ARHGAP15, SLC22A20P, TNFSF14, DCSTAMP, VTI1A, SPN, PROSER3, RP11-244H3.4,
KIAA2012, TRIM54, DLEU1, GABRA4, ADH4, KDM5A, TOR1AIP2, ATP6V0A2, ZNF587, ADGB, MCTP2, RP11-286N22.8, ZNF655, NFATC3, ATP11B, SPDYE5, RP11-568K15.1, PDE6A, WASH5P, PPARA, PRKCB, PLEKHA1, GTF2IP13, ENOSF1, CLCA4,
GJB6, PDE12, RP11-206L10.2, ZNF544, TSSK4, MT-ND1, ZNF562, MLXIPL, CNOT2, RP11-384K6.6, ATP2A3, BMS1P22, TRIB1, CICP16, CAPN11, SEC31B, SERTAD2, SMG1P7, CDK13, STIM2, IGSF10, TIGD1, AC006116.13, MT-ND2, AL136097.1,
AC139712.2, PI4KA, LPP, TRMT2B, ALPK1, ZNF557, ERV3-1, C2orf92, CFAP58, RNF6, CREB3L2, VPS53, KMT2D, MIS18BP1, SPDYE2, CATSPER2, INIP, RAB11FIP1P1, NECAP1, PPHLN1, VIT, PDP2, TUT7, ZNF765, VAMP7,
RP11-1264N5.1, ALOX5AP, PPP6R3, ZNF490, LOXHD1, PRAME, CDK12, PHF12, PDXDC1, SLC25A40, PIK3CG, TIPE3, AC024560.3, FAM157A, CIAO1, SELENON, DNAH1, SPRYD4, HNRNPA1P49, SPDYE1, ITPR1, SCAF11, STAG3L2, TMC6, ZNF440,
FYB2, SRCAP, SUZ12P1, USP8, TRIM52, TTLL3, USP53, CASP8, KIAA1328, MED12, MBNL1, LRIF1, SMG1P1, PER2, LL22NC03-80A10.6, POLN, ATP11A, BTBD1, SCAND2P, KHDC4, TRERF1, STK38L, KCNH4, ACAP2, ZNF525,
FAM169BP, ZNF518A, ITGA6, PPARGC1B, CHD9, BIRC6, MTND6P4, ZNF551, TMEM192, AC006116.20, ZNF850, RP11-504P24.3, MAN1A1, UEVLD, ZNF100, STAG3L3, AFTPH, HIVEP3, C8orf44, TEX2, RP11-144O23.22, RPL23A, OTUD7B, HYCC2, LINC01347,
SLCO4C1, CMTM1, ERCC4, MTCO1P28, AL365181.1, KCNJ13, POC1B, UGGT1, ACADSB, DOCK3, PDPK2P, TATDN2P2, KCTD18, SLC30A6, MOSPD2, ACP3, CEP192, RP11-536C10.3, ZNF880, PTX4, BMS1P2, PRAM1, RP11-188C12.2, TRIM33, FBXL13,
OGG1, MTCO3P29, CCDC66, RP11-124L9.2, C4BPB, ASXL2, PI4KAP2, CCDC91, UGT2B15, C5orf63, OPA3, EP300, ZFC3H1, CICP27, RP1-315G1.1, ZNF782, MTRF1, RALBP1, ATM, PRORP, AHCYL1, ZNF680, BEAN1, GSG1
